# Cellular Senescence

Organism: Homo sapiens
Source: miEAA, miRPathDB Reactome mature

microRNAs (162):
hsa-miR-20b-5p, hsa-miR-6756-5p, hsa-miR-1306-3p, hsa-miR-212-3p, hsa-miR-6859-3p, hsa-miR-6839-3p, hsa-miR-200c-3p, hsa-miR-181a-5p, hsa-miR-3666, hsa-miR-218-5p, hsa-miR-4483, hsa-miR-4507, hsa-miR-31-5p, hsa-miR-9-3p, hsa-miR-146a-3p, hsa-miR-543, hsa-miR-98-5p, hsa-miR-301a-3p, hsa-miR-27a-3p, hsa-miR-6827-5p, hsa-miR-5572, hsa-miR-145-5p, hsa-miR-503-5p, hsa-miR-653-5p, hsa-miR-449a,
hsa-miR-130b-3p, hsa-miR-572, hsa-miR-29a-3p, hsa-miR-124-3p, hsa-miR-1296-3p, hsa-miR-18a-3p, hsa-miR-155-5p, hsa-miR-196a-5p, hsa-miR-1178-3p, hsa-miR-6822-3p, hsa-miR-101-3p, hsa-miR-4295, hsa-miR-208b-3p, hsa-miR-5003-5p, hsa-miR-93-5p, hsa-miR-222-3p, hsa-miR-301b-3p, hsa-miR-106b-5p, hsa-miR-196b-5p, hsa-miR-6748-5p, hsa-miR-100-5p, hsa-miR-29c-3p, hsa-miR-330-3p, hsa-miR-499b-3p, hsa-miR-1293,
hsa-miR-146a-5p, hsa-miR-654-3p, hsa-miR-497-5p, hsa-miR-296-3p, hsa-miR-499a-3p, hsa-miR-424-5p, hsa-miR-449b-5p, hsa-miR-675-5p, hsa-miR-26a-5p, hsa-miR-3134, hsa-miR-1825, hsa-miR-5693, hsa-miR-223-3p, hsa-miR-5191, hsa-miR-30d-5p, hsa-miR-8057, hsa-let-7g-5p, hsa-miR-1276, hsa-miR-323a-3p, hsa-miR-760, hsa-let-7c-5p, hsa-miR-208a-3p, hsa-miR-6850-3p, hsa-miR-152-3p, hsa-miR-15a-5p,
hsa-miR-3148, hsa-miR-125b-5p, hsa-miR-6782-3p, hsa-miR-221-3p, hsa-miR-125b-1-3p, hsa-miR-181b-5p, hsa-miR-6819-5p, hsa-miR-519d-3p, hsa-miR-320c, hsa-miR-4262, hsa-miR-30b-5p, hsa-miR-324-5p, hsa-miR-200a-3p, hsa-miR-6090, hsa-miR-892b, hsa-miR-429, hsa-miR-203a-3p, hsa-miR-6760-5p, hsa-miR-376c-3p, hsa-miR-29b-3p, hsa-miR-2054, hsa-miR-15b-5p, hsa-miR-138-5p, hsa-miR-6828-3p, hsa-miR-652-3p,
hsa-miR-214-3p, hsa-miR-34a-5p, hsa-miR-34c-5p, hsa-miR-4260, hsa-miR-5004-3p, hsa-miR-17-5p, hsa-miR-320b, hsa-miR-21-5p, hsa-miR-506-3p, hsa-miR-494-3p, hsa-miR-30c-5p, hsa-miR-186-5p, hsa-miR-181c-5p, hsa-miR-3663-3p, hsa-miR-195-5p, hsa-miR-454-3p, hsa-miR-450a-2-3p, hsa-miR-141-3p, hsa-miR-629-5p, hsa-miR-3935, hsa-miR-6804-5p, hsa-miR-185-5p, hsa-let-7b-5p, hsa-miR-6812-5p, hsa-miR-4724-5p,
hsa-miR-8078, hsa-miR-193b-3p, hsa-miR-200b-3p, hsa-let-7a-5p, hsa-miR-615-3p, hsa-let-7e-5p, hsa-miR-6766-5p, hsa-miR-363-5p, hsa-miR-744-5p, hsa-miR-16-5p, hsa-miR-3940-5p, hsa-miR-4766-5p, hsa-miR-4643, hsa-miR-499a-5p, hsa-miR-6737-5p, hsa-miR-130a-3p, hsa-miR-451a, hsa-miR-30e-5p, hsa-miR-6745, hsa-miR-194-5p, hsa-miR-200c-5p, hsa-miR-423-5p, hsa-miR-518c-3p, hsa-miR-125a-5p, hsa-miR-6802-5p,
hsa-miR-6757-3p, hsa-miR-550a-3p, hsa-miR-299-5p, hsa-miR-24-3p, hsa-miR-144-5p, hsa-miR-6846-3p, hsa-miR-487b-3p, hsa-miR-106a-5p, hsa-miR-203a-5p, hsa-miR-877-5p, hsa-miR-148a-3p, hsa-miR-20a-5p
